Organism: Saccharomyces cerevisiae S288C
Source: Saccharomyces Genome Database phenotype annotations

Genes whose perturbation gives this phenotype (1):
- ARR3 (Arr3p): null, classical genetics PMID:18552285

Phenotype: cell cycle progression in G1 phase: delayed (arsenite(3-))
Parent terms: is a cell cycle progression in G1 phase: delayed
